# Breast_Lee10_23genes

Organism: Homo sapiens
Source: GeneSigDB
Tissue: Breast
Study organism: Human
Platform: affy_U133A
Source paper: PMID 20068086, ST1-31

Supplementary Table 1:The list of 23 biomarkers for training a COXEN gene expression model for 5-
fluorouracil.

Genes (23):
- APRT (adenine phosphoribosyltransferase)
- ATRN (attractin)
- AUH (AU RNA binding methylglutaconyl-CoA hydratase)
- DAAM1 (dishevelled associated activator of morphogenesis 1)
- DDX28 (DEAD-box helicase 28)
- DST (dystonin)
- FYN (FYN proto-oncogene, Src family tyrosine kinase)
- GCN1 (GCN1 activator of EIF2AK4)
- MTHFD2 (methylenetetrahydrofolate dehydrogenase (NADP+ dependent) 2, methenyltetrahydrofolate cyclohydrolase)
- NELFA (negative elongation factor complex member A)
- NPM3 (nucleophosmin/nucleoplasmin 3)
- PHB2 (prohibitin 2)
- PMM2 (phosphomannomutase 2)
- RNF11 (ring finger protein 11)
- RNF24 (ring finger protein 24)
- RNPS1 (RNA binding protein with serine rich domain 1)
- RPL13 (ribosomal protein L13)
- RSL1D1 (ribosomal L1 domain containing 1)
- RUVBL1 (RuvB like AAA ATPase 1)
- STOML2 (stomatin like 2)
- TRAP1 (TNF receptor associated protein 1)
- TSFM (Ts translation elongation factor, mitochondrial)
- TUFM (Tu translation elongation factor, mitochondrial)
